cytosolic ribosome hibernation
Aspergillus nidulans FGSC A4, Gene Ontology annotations

A cellular process that results in the silencing of ribosomes in quiescent cells. Quiescence takes place when cells encounter unfavorable conditions and cease to grow in bacteria and yeast. It also takes place in some specialized cells in higher eukaryotes, such as eggs. Ribosomes in a hibernation state are kept silent via association with proteins with inhibitory and protective functions.

Identifier: GO:0141014
Synonyms: ribosome hibernation
Parent terms: is a negative regulation of cytoplasmic translation
Aspect: biological process
Evidence codes: IEA electronic annotation

Genes annotated directly (1):
- cpcB (guanine nucleotide-binding protein subunit beta): involved in, IEA
